nasal process ectoderm
Mus musculus, Alliance of Genome Resources curated wild-type expression

Identifier: EMAPA:35585
Parent terms: part of surface ectoderm; part of nasal process; part of facial prominence ectoderm
Child terms with annotated genes: fronto-nasal process ectoderm (20); frontal process ectoderm (8); latero-nasal process ectoderm (18); medial-nasal process ectoderm (25)
Aspect: anatomical structure

Genes expressed here (11):
- Ctnnal1 (catenin alpha like 1): (TS15, knock-in reporter) PMID:32258033
- Esrp1 (epithelial splicing regulatory protein 1): (TS17, RNA in situ) PMID:28363736
- Fgf8 (fibroblast growth factor 8): (TS17, RNA in situ) PMID:32457899
- Hes1 (hes family bHLH transcription factor 1): (TS15, RNA in situ) PMID:19609448
- Lmo4 (LIM domain only 4): (TS19, RNA in situ) PMID:9736723
- Mpzl2 (myelin protein zero-like 2): (TS17, RNA in situ) PMID:28363736
- Scube3 (signal peptide, CUB domain, EGF-like 3): (TS15, knock-in reporter) PMID:20957652; (TS17, knock-in reporter) PMID:20957652
- Slc2a4 (solute carrier family 2 (facilitated glucose transporter), member 4): (TS19, immunohistochemistry) PMID:10965149
- Sostdc1 (sclerostin domain containing 1): (TS18, RNA in situ) PMID:14623234
- Trim29 (tripartite motif-containing 29): (TS17, RNA in situ) PMID:28363736
- Wnt9b (WNT family member 9B): (TS17, RNA in situ) PMID:32457899

Further genes annotated to more specific terms (37):
Frem1 Pbx3 Mir214 Frem2 Foxe1 Fgf17 Fgf3 Eya2 Fgf9 Vax1 Bmp4 Mki67 Rbp1 Flrt2 Htr2b Wnt4 Mid2 Jag2 Axin2 Erbb4 Pitx2 Slk Dlx5 Esrp2 Flnb
Cyp26a1 Fgf10 Fras1 Wnt5a Shh Htr2a Flrt3 Fgf18 Mid1 Gata3 Irf6 Cxcr4
